# globus pallidus, internal segment, right

Organism: Homo sapiens
Source: Harmonizome dataset Allen Brain Atlas Adult Human Brain Tissue Gene Expression Profiles
Set type: tissue
Association: gene-tissue associations by differential expression of gene across tissues
Measurement: gene expression by microarray

High expression (1642):
RPL39, RPS25, RPL29, GGTA1P, CNTFR, RPS13, WDFY3-AS2, TPT1P4, RPS29, RPS18, RPS27A, RPL36A, ACAA2, RPSAP9, RPS27, MIR9-1HG, NFYB, SDHC, RPL30, RIDA, RPL23A, PSME3IP1, RPS19, PTPRZ1, RPL29P2,
SQOR, SMOX, KAT2B, RPSAP15, RPL37A, SNRPG, UBA52, ALDH6A1, PAPSS2, ACBD7, SLC2A4, RPS26P11, ANGPTL4, SYTL4, PHPT1, S100A13, LRRCC1, CHMP4A, ABCA1, GNA12, SDCCAG8, STMP1, GCSH, FLJ44635, RPL21P44,
RPSA, RPL23AP82, LRRC15, RPL26, RPS17, EIF1P3, RPS10, RPS20, RPS14, SDC3, JAM2, PAICS, HVCN1, UXT, KCNE5, RPL28, GPR78, ANP32B, CALD1, MAPKAPK3, GTF3C6, RNF141, ALDH4A1, ADI1, RPL37,
CENPB, WASHC5, TRAF3IP3, ANKRD40, SDS, GPAM, RPL35, SEC11A, KIF5B, SCRG1, SUCLG2, VAMP5, PLIN5, AGMO, GAS5, C1orf54, HIF3A, FCGR3A, SNHG32, GARIN1A, MILR1, RPLP2, HADHA, UBA7, TLCD5,
BRD7P3, FRS2, ETFA, TRAK2, MXI1, FXYD1, EIF5B, SNX18, RPLP1, APOE, RHOB, UBE2E1, WBP1, HILPDA, RPL21, RPS9, IL17D, LINC00320, PAIP2B, SH3GLB1, TST, NUDCD2, ZNF326, TMEM219, DECR1,
IFIT2, LOC729973, ARLN, SOX9-AS1, KLHL5, NR1H3, IL17RB, FLJ43681, IFNA16, ANP32BP1, RPS28, PHF21B, ALDH1L1, RPSAP52, SAP30, POLR2G, TJP1, TPP1, KNOP1, RPS12, FCHSD2, H2AC6, IFNA4, RPL22, SNORD81,
TP53BP2, DOCK1, PTRHD1, MAP4K4, GCLC, AZGP1, MYOT, TRAF3IP2, RPL32, STOM, AMER2, GPR37L1, RPS10P7, IFNA1, PLEKHB1, SHTN1, RBPMS, LPAR1, TRAF1, PTP4A2, POLR2M, POLR2I, TCEA1, PIGF, TCFL5,
SDC4, RAB31, CYP4V2, BRD7, ICAM3, S100A16, CCL19, LOH12CR2, TFEB, HAUS6, FTCDNL1, AIF1L, S100A1, TLR4, ALDH9A1, NDRG1, SP110, FTL, MCM7, RPL23AP7, CTNNA3, MGC16275, ADHFE1, KLRC1, CD68,
TMX1, ZBED11, PRDX4, MSANTD4, ARHGAP42, PIR, LOC442293, ACSS1, AAMDC, GAB2, YES1, GOLGA7, NKAIN2, FERMT2, LINC03122, RIN2, ASPA, GINS3, RPS15A, MRPS18B, MTSS2, MID1IP1, VASH1, RHOBTB3, GINM1,
MRO, HADHB, BRCA1, SPAG9, AP3B1, CHCHD7, ATG3, KLF15, TAPT1-AS1, ZCCHC24, OTUD7B, RNASEH2B, FOLH1B, KDR, TAF13, OPALIN, TRIP6, KIF1C, CINP, NUDT16, RAB9BP1, SNX22, IFITM2, LEPROT, RNF213,
RHBDF1, CLN5, CD302, NSRP1, SSR3, MYO9B, GJB6, RILPL1, PLCD1, TMT1A, PARP4, LIPA, FAM149B1, NCAM1, TGFB3, GM2A, TMEM9B, KLHL27, POGK, MRPS28, SAMSN1, MIS12, PDK4, SLC44A2, ARHGAP23,
HIP1R, SNORD22, ATG4C, TRIM41, PTMA, GSPT1, LOC644563, RCSD1, CX3CR1, LOC100287430, RPL31, FNTA, CDK19, NMNAT1, COPZ2, NXT2, VAMP3, LAMA4, CD84, NOTCH1, MYO10, NFE2L2, RAPGEF5, RAP1A, DERA,
DHRS9, NMI, PEBP4, TJAP1, CCDC159, EOLA2-DT, PHF10, CCDC90B, FAM228B, RPL31P11, ASRGL1, RHBDD1, DBF4B, KIAA1328, SNHG5, DAG1, ZNF652, ITPKB, SSH2, PGPEP1, ARHGAP31, PLIN2, BKGD, VRK2, CMTM5,
RPL27, AMOT, BMI1, SNX6, NDRG2, CCP110, SLCO1A2, BCAR3, LARS2, TWF1, LLGL1, FAU, CDK6, SH3PXD2A, PLPP3, SNX9, ZFYVE16, WNK1, BOK, TGM2, CALCOCO2, NAIP, ST13P4, MYO1F, WDR45B,
YBX1, SEC14L2, RNASET2, LOC642441, IZUMO4, MGC72080, CIB1, ZCRB1, SH3GL3, CYP20A1, MYO6, EFCAB14, SPACDR, HNRNPA1P60, EPB41L2, CBFB, CPS1, GASK1A, FMO4, CPQ, CSRP1, FOLH1, SLC44A1, FKRP, RHBDL2,
SHC4, LOC647030, HEPACAM, IGSF11, PHACTR3, TCL1B, RDX, MMACHC, ADRB2, TTLL11, LINC00977, FOXO4, TRAF3IP2-AS1, TYW1B, CEP104, HSDL2, SEPTIN2, PLEKHG3, CD38, FXYD4, MINDY1, ZBTB37, ZNF565, TTYH2, KRCC1,
SLC39A11, PPP2R5A, RNF125, TNFAIP6, RBP7, BBX, TP53TG5, KIF13B, ETFDH, CFH, MOCS1, LRMDA, ZNF701, EEF1B2, PUF60, ZNF664, LINC00174, PDE8A, SLC35E3, ANKRD44, SEPTIN4, RHOA, ADIPOR2, APBB1IP, RAPGEF3,
FCGR1BP, MYLIP, MPL, LILRB1, TLR7, TSC22D4, BAGE4, GPSM2, TYMSOS, LAMP2, ERBIN, SECISBP2L, KIF6, MNDA, TTC23, SFT2D1, EMC2, ERAP2, BCAN, NASP, MAGT1, ZEB2, ERLIN2, ASPRV1, CLN8,
SNX29P2, ARRDC2, ACAT1, CERCAM, SPECC1, BBOX1, CRTAP, JAKMIP3, CNP, P2RY13, SLC8B1, TRAPPC3L, NENF, C2, TEX261, CDK5RAP2, LOC344593, DICER1-AS1, KIF16B, PGLS, PYROXD2, CYREN, CKLF, SERINC5, SEPTIN7,
P2RX7, TMEM116, TCEANC2, IL6R, GAL3ST4, VMAC, POC1B, ARHGAP21, CRYBG3, GASK1B, HEPH, SLC14A1, TP53INP2, DUSP22, APH1A, APOM, PRKD3, RNF214, AIMP1, SH3TC2, ZNF471, CXCL11, FEZ1, PLA2G5, TMC8,
HMGB2, MVP, CDC73, CREB3L2, PRR5L, PHLDB1, LTO1, ANXA4, SGPL1, GABPB2, RGS18, PCBP1-AS1, LOC100131170, FAH, PABPC3, SCAMP1-AS1, C12orf76, PLGRKT, PDGFRB, CPS1-IT1, SUMF2, YBEY, HEATR5A, MITD1, SMC4,
FANCB, GALC, TMBIM1, COL16A1, RO60, GPR37, SIGLEC10, SAP18, CD53, OR6X1, DISC1, TRIP4, GPR137B, DYNC1LI2, CCDC121, PAWR, C1orf122, MTMR9LP, ABHD17B, GPRC5B, NEK3, CYBRD1, CDH26, CCT6B, PPDPF,
SSPN, NADSYN1, IFI16, ALDH7A1, GNG5, WDFY4, PKD2, USP54, ATOH8, AHSA2P, LOC645195, CELF5, LILRB4, LAP3, POLR2J4, HIP1, GPC2, PLXNB1, GRAMD2B, CTSL, ZNF713, CD33, HPS5, FAM107B, TBC1D9B,
ZZZ3, PHGDH, GAB1, TMEM35B, MYORG, GJA1, ALOX5AP, TMEM218, PRAM1, LAPTM5, NUDT1, SPON1, ABCA8, CD82, AKR7A2, SLC35D2, SIGLEC11, OLIG1, FTHL17, IFITM1, ALAD, BCL2L12, TBC1D2, TNR, SIX1,
SMARCC1, DYNLT1, PIP4K2A, AASS, UFL1, RFC1, PEX11G, HAVCR2, C9orf85, ZNF621, ALG5, ITGAE, TSEN15, COMT, LIX1L, ITGAL, TMPRSS5, WIPF1, LINC01554, KIAA1755, MTURN, FERMT1, TRIM59, REST, ABL1,
TIPE2, AQP5, DRC8, VCF2, ERBB3, PRPF38A, PKP4, CPT2, C1orf56, HCLS1, LRP4, NCF1, HMGN2P46, DNM1P46, PEX2, MSRB3, TRAPPC6A, CREB5, KIAA1958, SERTAD4-AS1, SUSD3, DIMT1, UBIAD1, MDM4, CFHR3,
L3MBTL4, NFKBIB, FCHO1, GLTP, TMSB4X, ANP32D, SAMD8, PXK, MKLN1, LAT2, COLGALT2, CLDN15, CMC2, TET2, IGFLR1, C1orf50, NECAP2, LARP6, H2BC4, IMPA2, TYW1, COL9A3, ITPRIP, GGACT, RNF130,
DNM2, LINC00999, KLHL4, ARHGEF10, STX2, TULP4, LAYN, MEGF10, C21orf91, ACAA1, ZNF107, PRRG1, TWSG1, NCBP3, MAN2A1, HSPA2, DOCK5, BTBD8, ZFP36L2, PRKCQ-AS1, CBR1, FGF1, SOX2-OT, MYLK, RFTN2,
GDE1, CAT, NLRC4, MRPS14, SRPX, RPS2P32, SALL1, SLC13A3, MESD, TOMM7, COX20, MYBPC1, ZNF708, GDF7, DMAC2L, PSG11, RPL22L1, SPAG16, COMMD6, ACAD11, PPFIBP2, SPPL2A, GSTZ1, WDFY2, TP53TG1,
PDE6B, KCNH8, OLIG2, HPN, PLEKHH1, ZKSCAN1, CASP1, HK2, MOBP, LOC339803, TMEM220, SCYL3, SPACA5, FBXW11, BBIP1, EFCAB11, ELMOD3, ANKIB1, PLPPR1, PGGHG, TNFSF10, ITGB2, C19orf18, CHRNB1, RHOU,
MYO18A, QKI, DAD1, EFHD1, FIRRE, MTFR1, SAR1B, SLC12A9, GIMAP4, PPARA, TAPT1, LRP10, PEX11A, PHF8, DNAJC3, IFT88, ACSM5, GPR34, KLRC2, TRPV5, MAP4K5, ITGAV, PCLAF, LHPP, PCOTH,
RBPJ, TRIL, RPGRIP1, BNIP2, MBOAT2, SNAPIN, COL9A2, SULT1C4, BARD1, AIF1, ZNF577, ESF1, ECI2, BCAS1, CARD8, SLC39A12-AS1, PFDN5, ELK4, CD300A, OR6W1P, LY86, C3AR1, APOC2, TMEM256, PTPN13,
SLC9A9, P2RY12, PNPT1, FLJ38668, ANP32CP, ZNF415, SPATA6, KMT2C, RGS10, ACACB, LOC100289060, NOTCH2NLA, MSI2, SOX13, DHTKD1, WASHC3, CUTC, LAMA2, AGPAT4, PRRX1, KLHL32, GUSBP3, MPST, AHNAK, TGFB1I1,
GANC, CHCHD5, SOX2, EFEMP2, DOCK8, CYP4F12, FRYL, AATF, ANGEL1, INPP1, GREM1, CHI3L2, C1QA, HNRNPCL1, PDE1C, DRC10, SLC24A1, LACC1, ZBTB47, PREX1, DENND5A, UFSP2, PAX9, RCBTB1, IGSF6,
ABHD15, CRYL1, NDUFAF8, CRPPA, CHST3, PRTFDC1, MPDZ, PTPN11, LRIG3, CD22, SLC6A9, MLKL, CDKL3, ATP6V1E2, PIEZO2, MAL, PCSK6, COL4A5, LOC100129034, RNASEH2C, GLDN, ERF, TENT2, VWA1, APIP,
EFEMP1, GAB3, RAB13, POLR2J, PRDX1, E2F6, PTAFR, C1QTNF6, ENPP6, CCR1, SF3B6, AKAP17A, PIK3C3, FKBP10, MAP7, RASGRP3, GTF2IP1, GBP1, TYROBP, PPP2R1B, EIF3G, ZNF766, AQP4, BDH2, PAAF1,
EBF4, MYO1D, SFR1, ARHGDIB, MAX, SH3D19, CENPQ, DHFR2, DPYSL2, RPS16, DMRT2, ZC3H13, MPEG1, LOC100130691, PPP2CB, ANKRD13A, TMC6, DENND11, HCK, PLAAT4, ZBED3, MYOF, TMEM165, ACY1, CTNS,
LOC145783, DCTN6, CASTOR3P, LCNL1, AK2, YAP1, ANKHD1-EIF4EBP3, PPP2R3A, FRMD5, THBS4, DYNC1I2, PNMT, DAAM2, VEZF1, MOG, HESX1, TTC7A, DHRSX, ADGRF5, KLF3, ABCC9, SERTAD2, IFT80, GATM, SEMA3B,
TNFSF13, H2AC19, MGMT, PTGR2, CLNS1A, SGK3, ACY3, ZNF24, KIF19, RNF114, LGALS9, LOC442113, DIS3L, CPSF2, PHKA1, CTSS, KATNAL2, NBR1, CD86, HMG20B, YIF1A, LDLRAD4, CTSO, TEDAR, TNFRSF10C,
RAB9A, ATP1A1-AS1, ACYP2, MIR9-2HG, GOLGA1, FMNL3, GUSBP2, GTF2IRD2P1, PHLPP1, MLC1, CADM4, SLC2A5, RPS11, FAM157A, CMC4, NCKAP5, CTNNA1, DIP2A, BRD3, IRAK4, DPY19L4, BATF2, GNAI3, ITGA2, CDC14C,
PON2, VSIG10, SDHAF3, CD27-AS1, SLC25A35, PHYKPL, KANK1, ITPRID2, LAMB2, AQP6, PPIB, KIF13A, NPL, SLC25A53, S1PR1, GATB, SOCS6, POLR3GL, NINJ2, LZIC, BLNK, SACK1E, HPR, SEC22C, GALNT6,
PICALM, LOC100131294, GLIPR1L2, PSD2, MT1A, DYNC1I2P1, DAPK2, NT5E, IKZF5, IFITM4P, SAMD9L, GNAI2, TGFA, H2BC14, BMP2K, ISG20, SGCB, TLR1, PADI2, SYNE3, PACC1, LIX1, EVI5, WASF2, PNN,
ZNF438, ABCD3, SERPINA3, TMTC2, SPTLC2, ATP1A2, TRPM6, LST1, TBCEL, ZDHHC9, CC2D2B, SASH1, SET, VWF, TMEM258, SHPK, NFASC, ZHX2, EEIG1, MIR99AHG, FGD3, USP40, ADGRE2, DYNLRB2, TMSB4Y,
LOC100131564, MGME1, POP5, ACP5, CCDC8, RAB30, HMOX1, SUMF1, NAPSB, SERF1A, BEST2, SYPL1, PLD4, PLAAT3, SPI1, SOX1, LACTB2, DHRS1, S1PR5, CIAO2A, TPT1P13, RAB32, SNAP23, HLA-J, PDE4B,
TRIM56, AKAP19, FIBIN, ARHGEF37, SUN2, ELF4, PSMB8, POU2AF3, HINT3, XRCC4, NEMP2, TMEM38B, TDP1, CLDN22, CDH19, FMC1, ABCA2, RCBTB2, HSD17B8, CEP350, SLCO2B1, MRPS16, TBC1D12, SYCE3, FBXW4,
SELENOF, ATP11A, CYP7B1, CYTH4, TUBB1, TRMO, IL18, SKP2, ZKSCAN8, FYCO1, PLXNB3, LOC441454, TFCP2L1, RNF13, COBL, SNX5, KRTAP12-4, GUSBP11, SLC9B1P1, PGGT1B, SMA4, SOX10, COMP, ENTPD1, CARF,
SNTB1, MRAP, RAD51B, SELPLG, ZNF710, SLC6A1, LOC440181, SMIM15, FCF1, CASP5, SERPINB6, ARL6IP6, R3HCC1, S100A11, RTKN, CSF1R, XPNPEP3, MT1M, TMEM140, PLP1, ATRAID, HLA-F-AS1, S100B, KLRC4, A1BG,
TPT1P9, FYB1, SNX29, GPM6B, FBXO7, SETD7, FIS1, MVB12B, ACKR3, ABHD5, FBXL7, SDE2, PLEKHH2, MPZ, TLR3, SLC25A20, OGFOD3, SZRD1, SMIM7, FGFR4, EAF2, RASSF2, H2BC12, PMP22, PHF5A,
MGST1, LOC389033, TRAF4, TTLL7, HNRNPC, SMIM10, GLI2, CLIC4, SLITRK2, RPL23, RBP1, H2AC7, SLC66A3, STX16, UTP20, MKRN3, PDCL3P4, ENOPH1, OR7E5P, RPS23, UNC5C, GDF1, REEP3, NQO1, TMEM87A,
LDB3, LMTK1, FGFR3, GAREM2, TTLL4, ERMN, KATNIP, BDNF-AS, PRSS57, AMPD3, GAL3ST1, TCF12, MCUR1, CTDSP1, HSPA1A, GALNT10, MATN1-AS1, INTS14, MIF4GD, DPH5, SCD5, TM2D1, EIF2D, SNTA1, USP30-AS1,
LYPLAL1, ELOVL2, CD109, RETSAT, HHEX, ACOX2, PTTG1IP, KIAA0930, CPM, ERMARD, BPNT1, PGAP2, SEC14L5, DDX18, TMEM98, MTUS1, TRMT5, BTBD16, LOC729305, TRIM45, IL13RA1, SOX3, TAX1BP3, DTNA, TGIF2,
CABLES1, PTGDS, AKNA, H2BC11, KCTD3, TMEM50A, ADAP2, TTC27, C3, TALDO1, CUEDC1, PHF21A, HSPA1B, LOC646719, USHBP1, SPARC, NPC2, TIPARP, RNF135, NR0B1, CCDC77, IL17RC, SPSB4, AKR7L, CHST14,
BLOC1S1, CFAP418, RBPJP6, CAGE1, OOEP, SEMA4D, MCM9, MPC1, SLC27A5, FAM181B, ARHGAP17, CRYAB, CSF2RB, SLC41A1, CCSER2, GMFG, PSME1, OFD1, NEU4, DNAJC15, LOC401242, FNIP1, DEPDC7, WDR20, MRRF,
AGPAT3, SVIP, EFNA1, ARHGEF6, CNIH4, GUSBP1, RPL10L, TMEM123, PSKH1, POPDC1, ATP13A4, LIMCH1, KLRC3, FRMD4B, POLK, MDN1, IFI44L, IER3, GOLGA8IP, TRIM22, ITGAM, SCAMP4, MMP14, SDHD, TMEM144,
POGLUT3, HDAC11, HTATSF1, EVI2A, ADSS1, RNF181, EPHX1, POLA1, RIT1, CCR5, NRBP2, MFAP3L, CLEC3B, GPIHBP1, KMT2A, WWC3, ZNF217, SASH3, PRR18, CARNS1, RFFL, APOD, MACF1, PAF1, SNX19,
RGL3, PAPLN, EEF1A1P32, NEK9, ITPRIPL2, IGFBP7, NSMCE1, MRPL48, ITGA6, S100A14, SNORD14E, ITGB4, SLC38A12, TTLL3, AHCYL1, DDX60, DHFR, HSCB, TYMS, PIK3C2B, MYO1E, CASTOR1, SUGCT, SAT1, ZNF572,
RASSF4, DHRS3, GJB2, EPSTI1, GTF2H2B, UACA, ZDHHC4, HDAC1, NPC1, CYFIP1, SNRPEP4, RBBP9, RGMA, PCCB, NFATC1, RPL13AP3, HMGN2P15, LMNA, EPN2, PSRC1, HLA-H, H2AX, GIMAP8, ACIN1, SGK2,
N4BP2L2, ARHGAP22, POMT2, LRP2, OMG, ACTMAP, CHST6, SCD, FER, CSF2RA, USP6NL, SPG11, UQCR11, MTMR10, AQP8, SNX31, CYP27A1, HEMK2, NACA4P, CDK11B, LRP6, GEMIN8, SLC22A15, NHLRC3, DPEP2,
SRSF4, MAPRE1, SFRP4, CEBPZ, THBS2, C3orf70, CCDC50, COLCA1, ZNF227, PLPP2, TNFRSF8, NPHP3, OCLN, CYP2J2, RFX4, NET1, EPCIP-AS1, MAN2B1, KRTAP19-5, GBP3, SLF2, SGMS1, MTF1, TAF10, GSDMD,
RRBP1, FGFR2, CYTH1, MICALL1, LRRC32, LHFPL2, TMEM31, IFIT3, LOC100270746, SUGT1P1, C1QB, COLEC10, ARHGAP1, GTF2I, SLC31A2, ANTXR1, IL1RAPL1, ADIG, SLC22A7, SREBF1, UCP2, GTF2F2, ST13P1, ARMH3, LOC100240735,
KLHL21, METTL8, SETSIP, HUS1, BACE1, PTK2, CNN3, PDGFRA, PSMB9, TESK2, SDHCP2, C1R, GADD45B, RARRES2, RHNO1, RC3H2, TMEM147, ROMO1, APOC1, H2AC1, TREM2, FMNL2, LGALS9C, FMO5, FTH1P20,
SPOPL, RNASE1, CPPED1, TOGARAM2, CTTNBP2NL, CD9, CRACR2B, FKBP15, RPL10P1, SGCE, PTBP1, ST6GALNAC3, IL6ST, LOC441601, MOB1A, SYK, SP140L, BAG1, RTRAF, LOC341378, SLC19A4P, SCIN, BEST1, FAR1, ENG,
OXT, FAXDC2, LAMP1, STAG3, SMAD6, H2AC12, ADORA3, ITGAX, MIR100HG, APOBEC3G, RRP8, CD69, RPL24, SHH, DLL1, KLHL24, ADAM8, SLAIN1, ERAP1, PCNP, ALG13, CCND1, MOSPD2, CMTM6, FAM241A,
CAPN3, DPY19L2P3, HNRNPKP3, NOTCH2, AGTRAP, CILK1, LOC100288788, ETFB, BCHE, HAT1, MSH6, FLJ16124, MTRR, NRAS, RAB29, HERC5, TAF8, SPSB1, ARHGAP19, EFS, GCDH, OMA1, TMEM238, PACSIN3, C1GALT1,
BTN3A2, OR8B8, PLOD2, ZNF480, SLC18B1, SPART, NEK6, KRT10-AS1, GJB1, HLA-DRB4, COL1A2, EVI2B, RPS4Y1, SLC12A4, MS4A6E, TRIM34, PARP14, PIK3IP1, SLC7A10, ELF1, MEGF9, RAB5B, ADAMTSL3, IWS1, TNIK,
ALG14, RPL34, DIPK2B, MPPE1, TRIM16L, ALKBH1, HAUS4, ILK, MX2, HSD17B3, MYRF, DDT, ECHDC1, CNIH1, TMEM134, LBR, HLA-DOA
